Organism: Caenorhabditis elegans
Source: WormBase anatomy annotations

Genes expressed here (5):
- fkh-2 (Forkhead box protein fkh-2): WBPaper00004461
- pha-1 (F-box domain-containing protein;FTH domain-containing protein): WBPaper00002047
- hlh-1 (Myoblast determination protein 1 homolog): WBPaper00002044
- pes-1 (Forkhead box protein pes-1): WBPaper00001926
- elt-6 (Transcription factor elt-6): WBPaper00040986

Structure: Dapaa
Embryonic cell of pedigree Dapaa.
Identifier: WBbt:0006344
Parent terms: is a body wall muscle cell from D lineage; is a embryonic cell; is a VLL muscle
